MYPOP (Myb related transcription factor, partner of profilin)
Homo sapiens, ChEA3 tissue library, retina

Content: genes co-expressed with the factor in samples of this tissue

Co-expressed genes (300):
ZNF865, UBE2M, ATG9A, FBRS, TESK1, UBALD1, CAMTA2, ATP6V0C, PANX2, RABAC1, RIPOR1, ABHD12, LSM12, TRAPPC1, MRTFA, CCDC124, EMC6, ATN1, PACS1, KCTD13, JUND, CC2D1A, RNF126, CDK2AP2, RAB11FIP5,
MIR1199, RNF26, MADCAM1, OCEL1, ZNF580, GAS2L1, LDOC1, TGFBR3L, UPF1, PRR12, PRR14, CHERP, GORASP2, RTL8A, MAP7D1, MLF2, ATP5F1D, GATAD2A, CSK, CDR2L, DDA1, RNF10, AP2A1, SYVN1, BRD4,
FAM117A, RAB8A, SP2, PMM1, NUDC, SLC41A1, CAPZB, RPS19BP1, FURIN, MIEN1, TMEM11, TMEM248, DOHH, STUB1, CBX4, ABHD8, PLBD2, CCDC92, PDE4A, KXD1, NFIC, CLDN9, ANKRD34A, AP3D1, SMIM29,
ZNF358, ETV2, MRPL41, RTL8C, C17orf100, SCAND1, PPDPF, SPATA2, DUSP3, ZNF771, MGRN1, COX10, WIZ, MED15, MRPL34, CASKIN2, ZBTB45, CCR10, ZNF444, OAZ1, CNP, TLE5, PACSIN2, PPP1R9B, TMEM54,
NICOL1, GBF1, RAPGEF1, LRRC8A, MAP2K7, POM121, NOMO1, AURKAIP1, BID, KLF16, CDC37, ZNF524, NDUFB10, HCFC1R1, SLC25A23, SIRPA, EVI5L, PIK3CB, CLTA, C1orf122, R3HDM4, SCAF1, MIF, INAFM1, C19orf47,
VPS37C, TMEM203, DUSP14, TFPT, GPS2, LENG1, PIGZ, KLC2, ARID5A, ZNF768, UBE2L3, DDT, NPTN, ZER1, ESS2, TMEM160, RBM42, PHOSPHO1, DNAJB1, ZBTB4, MARK4, LHPP, MPV17L2, TUBG1, PRMT2IP,
TBC1D17, TMEM127, HSPBP1, CYB561, DEDD2, SELENOO, NDEL1, AP2A2, TMEM259, ZNF574, UQCR11, DMWD, CABLES2, RNF208, TCEA2, C19orf73, BORCS6, ATP6V1E1, SELENOS, REXO1, CEP170B, ICMT, RPS15, EPS15L1, TBC1D22A,
DDAH1, NAT14, MLLT1, MBOAT7, LRFN3, C6orf136, MPP1, RAB7A, MNT, RAB1B, ZNF579, TFE3, PSMD3, ZNF628, TBC1D25, ATP13A2, AP1B1, CIZ1, ARL8B, POM121C, INPP5J, RAD23A, PPP1R7, MARCHF2, ZBTB7A,
ZNF213, VPS25, TRIM8, CDK11B, FAM50A, C1QL1, WDR1, SART1, ZNF653, GDE1, NDUFAF3, EPN1, NOMO2, RAB5C, CANT1, RNASEK, DBNDD1, MRPL43, RFX1, F8A1, ZNF467, TRIR, COPS9, ANKRD54, EPDR1,
ZDHHC3, CCND3, IFI27L2, DCXR, ZNF787, PPP6R1, NR1H2, BLVRA, CNPPD1, MAP2K2, TUBG2, SETD1A, RANGRF, BAG3, NIPAL3, CISD3, RNF187, MANBAL, COPS7A, ASB6, ACOT7, CAMK2N2, PCSK1N, COX4I1, ANKRD40,
CHCHD10, ATXN2L, THAP10, SPHK2, SHARPIN, MAP1S, PKN1, EGLN2, ZNF777, FDX2, DTX2, PDAP1, TCEAL3, DYNLRB1, PSMC5, NCDN, RAB11B, PXN, CPTP, FBXW5, NFKBIB, MTCH1, RAB5B, ATP5PF, ARHGAP23,
NR2F6, WDR83, HNRNPUL1, MAP3K10, MAPKAP1, UBALD2, THY1, SLC35A4, CBARP, RNF4, CLTB, PEPD, PSMC4, GRINA, ZNF575, TICAM1, OPTN, DUSP23, SDHAF1, CHCHD4, HCFC1, CDC34, G6PD, GP1BB, TRAPPC14
